# negative regulation of amyloid fibril formation (GO:1905907)

Organism: Homo sapiens
Source: miEAA, GO Annotations indirect mature

microRNAs (261):
hsa-miR-7109-5p, hsa-miR-1247-3p, hsa-miR-4749-5p, hsa-miR-511-3p, hsa-miR-1228-5p, hsa-miR-190a-3p, hsa-miR-548at-5p, hsa-miR-6741-5p, hsa-miR-6884-5p, hsa-miR-376a-3p, hsa-miR-20a-5p, hsa-miR-4722-5p, hsa-miR-6890-3p, hsa-miR-7851-3p, hsa-miR-5787, hsa-miR-122-5p, hsa-miR-6803-5p, hsa-miR-4668-3p, hsa-miR-27a-3p, hsa-miR-6817-3p, hsa-miR-15a-5p, hsa-miR-149-5p, hsa-miR-199a-5p, hsa-let-7b-5p, hsa-miR-26b-5p,
hsa-miR-450b-5p, hsa-miR-539-5p, hsa-miR-520a-5p, hsa-miR-4295, hsa-miR-6848-5p, hsa-miR-6782-5p, hsa-miR-520h, hsa-miR-424-5p, hsa-miR-6873-3p, hsa-miR-152-3p, hsa-miR-4262, hsa-miR-92b-3p, hsa-miR-548f-5p, hsa-let-7a-3p, hsa-miR-3617-5p, hsa-miR-485-5p, hsa-miR-30e-5p, hsa-miR-2277-3p, hsa-miR-4428, hsa-miR-4681, hsa-miR-223-5p, hsa-miR-18a-3p, hsa-miR-361-5p, hsa-miR-4665-5p, hsa-miR-519a-3p,
hsa-miR-6811-5p, hsa-miR-3942-3p, hsa-miR-7106-5p, hsa-miR-548aw, hsa-miR-541-5p, hsa-miR-524-5p, hsa-miR-1185-2-3p, hsa-miR-7110-3p, hsa-miR-505-3p, hsa-miR-27b-3p, hsa-miR-4786-5p, hsa-miR-527, hsa-miR-4443, hsa-miR-1283, hsa-miR-593-3p, hsa-miR-1468-3p, hsa-miR-210-3p, hsa-miR-4486, hsa-miR-6894-5p, hsa-miR-4251, hsa-miR-432-5p, hsa-miR-1237-5p, hsa-miR-326, hsa-miR-7704, hsa-miR-1284,
hsa-miR-1908-5p, hsa-miR-6742-3p, hsa-miR-193b-3p, hsa-miR-4662a-3p, hsa-miR-1229-5p, hsa-miR-495-3p, hsa-miR-1185-1-3p, hsa-miR-15b-5p, hsa-let-7f-1-3p, hsa-miR-425-5p, hsa-miR-1972, hsa-miR-300, hsa-miR-454-3p, hsa-miR-301a-3p, hsa-miR-106b-5p, hsa-miR-615-3p, hsa-miR-802, hsa-miR-520d-5p, hsa-miR-548ac, hsa-miR-548d-3p, hsa-miR-3116, hsa-miR-4661-3p, hsa-miR-17-5p, hsa-miR-6716-5p, hsa-miR-3605-5p,
hsa-miR-744-5p, hsa-miR-30d-5p, hsa-miR-3121-3p, hsa-miR-3678-3p, hsa-miR-338-5p, hsa-miR-3681-3p, hsa-miR-98-3p, hsa-miR-6504-3p, hsa-miR-5094, hsa-miR-1228-3p, hsa-miR-6751-5p, hsa-miR-212-3p, hsa-miR-6867-5p, hsa-miR-519d-3p, hsa-miR-381-3p, hsa-miR-195-5p, hsa-miR-518a-5p, hsa-miR-19b-3p, hsa-miR-3612, hsa-miR-124-3p, hsa-miR-519b-3p, hsa-miR-6741-3p, hsa-miR-1304-3p, hsa-miR-3132, hsa-miR-4709-5p,
hsa-miR-335-5p, hsa-miR-301b-3p, hsa-miR-30b-5p, hsa-miR-30c-5p, hsa-miR-873-5p, hsa-miR-34a-5p, hsa-miR-6777-5p, hsa-miR-6731-5p, hsa-let-7b-3p, hsa-miR-5692a, hsa-miR-6746-5p, hsa-miR-4706, hsa-miR-4284, hsa-miR-4666a-3p, hsa-miR-6838-5p, hsa-miR-3152-3p, hsa-miR-181b-5p, hsa-miR-526b-3p, hsa-miR-3133, hsa-miR-140-5p, hsa-miR-92a-3p, hsa-miR-4254, hsa-miR-2392, hsa-miR-4708-3p, hsa-miR-5011-5p,
hsa-miR-520g-3p, hsa-miR-3666, hsa-miR-4717-5p, hsa-miR-377-3p, hsa-miR-4714-3p, hsa-miR-571, hsa-miR-548x-5p, hsa-miR-6511b-5p, hsa-miR-1286, hsa-miR-130a-3p, hsa-miR-2467-3p, hsa-miR-497-5p, hsa-miR-449b-3p, hsa-miR-4691-3p, hsa-miR-6895-3p, hsa-miR-548b-3p, hsa-miR-299-5p, hsa-let-7f-2-3p, hsa-miR-641, hsa-miR-525-5p, hsa-miR-518c-5p, hsa-miR-155-5p, hsa-miR-6889-5p, hsa-miR-6846-5p, hsa-miR-6824-3p,
hsa-miR-503-3p, hsa-miR-4731-5p, hsa-miR-922, hsa-miR-7-1-3p, hsa-miR-148a-3p, hsa-miR-7-2-3p, hsa-miR-4781-5p, hsa-miR-1-3p, hsa-miR-548g-5p, hsa-miR-19a-3p, hsa-miR-1275, hsa-miR-548aj-5p, hsa-miR-148b-3p, hsa-miR-4286, hsa-miR-181a-5p, hsa-miR-4488, hsa-miR-6818-3p, hsa-miR-3659, hsa-miR-181d-5p, hsa-miR-1277-5p, hsa-miR-548c-3p, hsa-miR-8053, hsa-miR-181c-5p, hsa-miR-7855-5p, hsa-miR-197-5p,
hsa-miR-4539, hsa-miR-484, hsa-miR-21-5p, hsa-miR-2861, hsa-miR-3155b, hsa-miR-128-3p, hsa-miR-320a-3p, hsa-miR-20b-5p, hsa-miR-4505, hsa-miR-4803, hsa-miR-1307-3p, hsa-miR-26b-3p, hsa-miR-548z, hsa-miR-6776-5p, hsa-miR-890, hsa-miR-330-5p, hsa-miR-410-3p, hsa-miR-6845-3p, hsa-miR-6765-3p, hsa-miR-3658, hsa-miR-548bb-3p, hsa-miR-6083, hsa-miR-4442, hsa-miR-3191-5p, hsa-miR-3913-3p,
hsa-miR-205-3p, hsa-miR-5688, hsa-miR-650, hsa-miR-132-3p, hsa-miR-4259, hsa-miR-3919, hsa-miR-6771-5p, hsa-miR-30a-5p, hsa-miR-3175, hsa-miR-216a-3p, hsa-miR-93-5p, hsa-miR-4795-5p, hsa-miR-3973, hsa-miR-605-5p, hsa-miR-519c-3p, hsa-miR-130b-3p, hsa-miR-16-5p, hsa-miR-203b-3p, hsa-miR-649, hsa-miR-6764-3p, hsa-miR-4638-5p, hsa-miR-4697-5p, hsa-miR-8085, hsa-miR-2276-3p, hsa-miR-506-5p,
hsa-miR-199a-3p, hsa-miR-187-5p, hsa-miR-5586-3p, hsa-miR-93-3p, hsa-miR-3155a, hsa-miR-3936, hsa-miR-548h-3p, hsa-miR-3613-3p, hsa-miR-25-5p, hsa-miR-4301, hsa-miR-106a-5p
